Organism: Mus musculus (genes given as human orthologs)
Source: Harmonizome dataset WikiPathways Pathways 2014
Set type: pathway

Genes (39):
- CYB5A (cytochrome b5 type A)
- CYB5B (cytochrome b5 type B)
- CYB5R1 (cytochrome b5 reductase 1)
- CYB5R2 (cytochrome b5 reductase 2)
- CYB5R4 (cytochrome b5 reductase 4)
- CYP11A1 (cytochrome P450 family 11 subfamily A member 1)
- CYP11B1 (cytochrome P450 family 11 subfamily B member 1)
- CYP11B2 (cytochrome P450 family 11 subfamily B member 2)
- CYP17A1 (cytochrome P450 family 17 subfamily A member 1)
- CYP19A1 (cytochrome P450 family 19 subfamily A member 1)
- CYP1A1 (cytochrome P450 family 1 subfamily A member 1)
- CYP1A2 (cytochrome P450 family 1 subfamily A member 2)
- CYP1B1 (cytochrome P450 family 1 subfamily B member 1)
- CYP20A1 (cytochrome P450 family 20 subfamily A member 1)
- CYP21A2 (cytochrome P450 family 21 subfamily A member 2)
- CYP24A1 (cytochrome P450 family 24 subfamily A member 1)
- CYP26A1 (cytochrome P450 family 26 subfamily A member 1)
- CYP26B1 (cytochrome P450 family 26 subfamily B member 1)
- CYP26C1 (cytochrome P450 family 26 subfamily C member 1)
- CYP27A1 (cytochrome P450 family 27 subfamily A member 1)
- CYP27B1 (cytochrome P450 family 27 subfamily B member 1)
- CYP2E1 (cytochrome P450 family 2 subfamily E member 1)
- CYP2F1 (cytochrome P450 family 2 subfamily F member 1)
- CYP2R1 (cytochrome P450 family 2 subfamily R member 1)
- CYP2S1 (cytochrome P450 family 2 subfamily S member 1)
- CYP2U1 (cytochrome P450 family 2 subfamily U member 1)
- CYP2W1 (cytochrome P450 family 2 subfamily W member 1)
- CYP39A1 (cytochrome P450 family 39 subfamily A member 1)
- CYP46A1 (cytochrome P450 family 46 subfamily A member 1)
- CYP4B1 (cytochrome P450 family 4 subfamily B member 1)
- CYP4F2 (cytochrome P450 family 4 subfamily F member 2)
- CYP4F22 (cytochrome P450 family 4 subfamily F member 22)
- CYP4V2 (cytochrome P450 family 4 subfamily V member 2)
- CYP4X1 (cytochrome P450 family 4 subfamily X member 1)
- CYP51A1 (cytochrome P450 family 51 subfamily A member 1)
- CYP7A1 (cytochrome P450 family 7 subfamily A member 1)
- CYP7B1 (cytochrome P450 family 7 subfamily B member 1)
- CYP8B1 (cytochrome P450 family 8 subfamily B member 1)
- POR (cytochrome p450 oxidoreductase)

Gene list: Oxidation by Cytochrome P450(Mus musculus)
Link: http://www.wikipathways.org/instance/WP1274_r73502
